GO term: positive regulation of stress-activated MAPK cascade
Species: Aspergillus nidulans FGSC A4
Database: Gene Ontology annotations
Description: Any process that activates or increases the frequency, rate or extent of signal transduction mediated by the stress-activated MAPK cascade.
Identifier: GO:0032874
Synonyms: positive regulation of p38 MAPK signaling; positive regulation of p38 MAPK signalling; positive regulation of stress-activated MAPK signaling pathway; positive regulation of stress-activated MAPK signalling pathway; positive regulation of stress-activated MAPKKK cascade; positive regulation of stress-activated MAPKKK signaling pathway
Parent terms: is a regulation of stress-activated MAPK cascade; is a positive regulation of MAPK cascade; is a positive regulation of stress-activated protein kinase signaling cascade
Regulates: positively regulates stress-activated MAPK cascade
Child terms with annotated genes: positive regulation of cell integrity MAPK cascade (1)
Aspect: biological process
Evidence codes: IEA electronic annotation

Genes annotated directly (1):
- hosA (histone deacetylase HOS2): involved in, IEA

Further genes annotated to more specific terms (1):
rho2
